GO term: paramesonephric duct development
Species: Sus scrofa
Database: Gene Ontology annotations
Description: The process whose specific outcome is the progression of the paramesonephric duct over time, from its formation to the mature structure. Mullerian ducts (or paramesonephric ducts) are paired ducts of the embryo that run down the lateral sides of the urogenital ridge and terminate at the mullerian eminence in the primitive urogenital sinus. In the female, they will develop to form the fallopian tubes, uterus, cervix, and the upper portion of the vagina; in the male, they are lost. These ducts are made of tissue of mesodermal origin.
Identifier: GO:0061205
Synonyms: Mullerian duct development
Parent terms: is a developmental process involved in reproduction; is a tube development; is a animal gross anatomical part developmental process
Aspect: biological process
Evidence codes: IEA electronic annotation

Genes annotated directly (2):
- STRA6 (signaling receptor and transporter of retinol STRA6): involved in, IEA
- LHX1 (LIM homeobox 1): involved in, IEA
